# leukoencephalopathy with vanishing white matter 5

Organism: Rattus norvegicus
Source: Alliance of Genome Resources disease annotations
Evidence codes: IEA electronic annotation

A leukoencephalopathy with vanishing white matter that has material basis in homozygous or compound heterozygous mutation in the EIF2B5 gene on chromosome 3q27.

Associated genes (1):
- Eif2b5 (eukaryotic translation initiation factor 2B subunit epsilon): implicated via orthology, IEA based on EIF2B5 (Hsa)

Identifier: DOID:0070367
Synonyms: CLE; Cree leukoencephalopathy; VWM5
Parent terms: is a leukoencephalopathy with vanishing white matter
